Organism: Homo sapiens
Source: ChEA3 tissue library, all tissues
Content: genes co-expressed with the factor in samples of this tissue

Co-expressed genes (300):
ABC7-481722F1.1, AKR1B10P1, S100A5, SUCLG1, MCM10, PFN1P3, CCNB1IP1, CKS2, PAICS, PPP2R3C, GPR19, PSMD14, NPM1, HSF5, LYPLA1, ZHX1, SETX, RAN, SEC11A, RP11-62J1.3, HSP90AB1, CDC7, ZNF69, GART, HSPD1,
ABCE1, DDX21, CCT3, ARSDP1, TSR1, LDHB, CELF1, ATIC, CS, CNOT7, PRR13P2, CCDC32, ANKRD30BP2, TNK1, MAD2L1, DCAF13, CCT5, TRIM49B, MRPL3, RFC3, SYNCRIP, CCT6A, CSE1L, WDR36, TM2D1,
NOP58, CCT8, G3BP1, HEATR1, MCM4, RP5-961K14.1, PUS7, XRCC5, CYCS, RP4-566D2.1, AP000619.5, ERICH2, CCT7, HAT1, PFN1P8, WDR43, WDR12, PTCD3, BUB1, NDC1, TFAM, SDHD, HSPA8, AC007394.3, SRSF1,
MTHFD2, SERBP1, GMPS, TARS1, IARS1, RPA3, KRT18P55, PA2G4, LARP4, NCAPG2, PPA1, NUP205, CHEK1, HNRNPC, ILF2, CCNA2, DIABLO, SLC60A2, EXOSC7, PTGES3, XRCC6, POLE3, RCC1, SSB, SUB1,
SYNJ2BP, NME1, NOLC1, MARCHF5, HAUS6, GLRX2, EPRS1, LRPPRC, AURKA, CTPS1, BZW1, ZNF610, INTS2, CCT4, GINS1, BCCIP, CDC6, CCDC47, TMPO, SSBP1, KAAG1, COPS3, WDHD1, EXO1, PRPF4,
MRPL58, SNRPA1, ADSL, TPGS2, NOL10, RPF2, GMNN, H2AZ1, RRM2, IPO7, DKC1, RUVBL1, EIF2S1, MTHFD1, SF3A3, DHX15, MSH2, TFB2M, HSPA9, RRM1, DEPDC1, PSMA2, ORC2, CCDC59, GLRX3,
LARS1, PHB1, HNRNPF, NOP16, FAF2, MRPL13, POLR1A, CCT2, ZC3H15, NAA50, FUNDC1, LDHA, DNM1P34, VDAC2, NDUFAF4, PRKDC, NAE1, XPOT, SLC16A1, RAD18, ECT2, PARP1, RP11-460I13.6, EIF3M, RFWD3,
GTF2F2, TAF2, ARHGAP11A, CENPI, XPO1, VDAC1, API5, C1QBP, MAK16, NAA15, RMI1, IPO5, RARS1, VRK1, RTRAF, MRPS10, RANBP1, XPO5, CDCA2, PSMG2, RRP1B, EIF1AX, SHCBP1, MCM3, AMZ2,
BUB1B, EEF1E1, N4BP2, DARS2, TIMCC, FEN1, SERP1, WDR3, MASTL, EXOSC9, URB2, PRPF40A, POLR3G, HNRNPR, GTPBP4, PPID, COMMD2, PRDX3, ZNF91, FANCI, KIF23, WDR77, NPM1P36, DDIAS, ETF1,
PPAT, POLA1, RPS20P21, DDX18, PPIA, PSMA4, CBX3, RP3-340H11.2, RFC4, SNRPCP3, CCNH, RNF4, SNRPG, PSAT1, BCLAF1, GALNT1, BUB3, NOC3L, COPB1, DHX9, NUP160, ATP5PB, HMGB1, PSMA6, CALN1,
TRIP13, ADAD1, ZWINT, UTP20, DNTTIP2, SKA3, CENPH, NARS1, FARSB, CCNB1, NCAPG, KBTBD8, NUP188, RANBP6, RSL1D1, UBE2T, SMC4, SUPT16H, U2SURP, CNBP, METAP2, TPX2, KARS1, RAD51AP1, SLC25A40,
EIF3E, CDC123, SPAG5, PDSS1, EZH2, GLO1, NUDT15, PSMA3, BLM, PAK1IP1, NPM1P9, TCP1, CENPN, GGCT, BRIX1, SIRAL1, HSPD1P7, MCM2, PARPBP, MRPL39, MDN1, RPSAP13, SLC25A5, NUP155, NUDT21

Transcription factor: PRMT3 (protein arginine methyltransferase 3)
